# Abnormal Choroid Morphology

Organism: Homo sapiens
Source: Harmonizome dataset DisGeNET Gene-Disease Associations
Set type: disease
Association: gene-disease associations curated from genetic association studies
Measurement: genetic association by data aggregation from genome-wide association and other genetic association studies

Genes (12):
PRPH2, MFRP, CNGB3, GNAQ, NOD2, PRSS56, TMEM98, OAT, ABCA4, ELOVL4, PROM1, CLCNKB

Link: https://www.disgenet.org/browser/0/1/0/C4025836
